Phenotype: Pcv4 neuroblast
Species: Drosophila melanogaster
Database: FlyBase phenotype annotations (phenotypic class, or the anatomical structure affected)
Description: Neuroblast 4 of the central ventral protocerebrum.
Identifier: FBbt:00005896
Parent terms: is a ventral central protocerebral neuroblast

Genes whose perturbation gives this phenotype (1):
- vnd (ventral nervous system defective): vnd<6> (embryonic stage 11) PMID:17038517
